Organism: Homo sapiens
Source: KEA3, GTEx.coexp library
Content: genes co-expressed with the kinase across GTEx samples

Co-expressed genes (300):
DYRK3, TCP11L1, CLOCK, ST7-OT4, DIS3, JAK2, SHOC2, TSSK4, TIPRL, SLC4A1AP, LINC00662, PSMC3IP, LRP12, MKRN2, BCAP29, GIGYF2, SPA17, ZNF597, KLHL27, RSRC1, SUV39H2, PCDHGA1, CAPRIN1, CCDC91, ANKAR,
PFKP, TTBK2, DCUN1D1, DCAF1, PIPSL, ADAM21, ALMS1, ZNF264, DACT3-AS1, SUSD5, SH3RF3, SPIRE1, CHML, POLH, SORT1, SYNJ2BP, DNAJC14, SMCR8, SPESP1, HARBI1, KIF27, GPR135, BTBD10, NKAPL, ASAP2,
LATS2, DYNLT2, SLC16A7, COIL, ALG11, TBX18-AS1, EIF5A2, GSTCD, KPNA2, ANKRD61, KLHL20, TNPO3, SMAP1, MED7, HS6ST3, PPFIA2-AS1, RPS6KC1, CDC5L, GLRX2, GTF2H1, LINC00703, ZNF573, ADO, ENTPD1-AS1, AKAP4,
AMN1, AUNIP, CCNY, C12orf75, LNP1, SNAPC3, RPL26L1, IFT54, CDC73, DNAAF10, ZNF891, MTX3, LZIC, CUL1, BBX, FBXO11, RANBP9, NBEAL1, HCFC2, POLR3C, CENPU, DDX20, BLZF1, CDCA2, ZNF426,
CCDC126, TPGS2, NUP155, RCN2, MYO3A, PYROXD1, RAB3GAP1, RNF139, CEP63, ERCC4, FHL5, AFG1L, AGBL3, PRKG1, KIAA0586, BAG5, ZNF728, MTREX, KIF2C, RC3H2, RASAL2, RBM27, SCAF11, FOXL1, LINC01592,
ZNF778, SMC2, SDAD1P1, CYP51A1, DCC, DMC1, WDR53, SLAIN2, CCT2, FIP1L1, ESCO1, ZNF699, USP34, RNF20, KATNA1, B4GALT1-AS1, CSNK1G1, DNAJC21, WDR44, DIAPH3, ZWILCH, ITCH, TSPYL5, TIAM2, EXOC5,
TMEM202-AS1, FTO, CPSF3, RNASEH1, JRKL, USP1, WBP11, MAP7D3, NR2C2, POLR2D, HTR1B, MSC-AS1, ENOX2, PITPNB, TTLL5, PCDHGB3, DCAF10, SEL1L2, ATAD2, POLK, ATAD1, IAH1, ASXL2, ZCCHC13, ARL13A,
PCDHGA2, ZBTB20, RNF38, APOOL, YBX1, PPEF1, RSF1, ZRANB3, CHSY3, ROCK1, TMF1, C18orf54, TGIF2LX, SAMTOR, HTR7, CEP76, ZNF846, GPR63, TWSG1, PACRGL, SAP130, NAA11, AK9, TBCCD1, ZSCAN20,
CUL3, GPN3, FLACC1, USP25, G2E3, GMPS, INTS7, IFT70A, SRD5A3-AS1, DRG1, RAB5B, VCF1, SLC12A6, ZNF677, PHF20, PDZD8, TFDP2, ARHGAP35, KLHL11, CDH13, CENPL, C3orf38, CFAP20DC, ZNF35, PPP2R5E,
LTBP1, ACTR8, IPO5, ZDHHC20, KAT7, MOCS3, MTMR2, SMC4, RAD51D, DHX57, ZCWPW2, PSMG1, GUSBP5, RCAN2, DNAJC24, CCDC7, LINC02175, SBNO1, HOMEZ, CUL2, CRNDE, PCDHGA4, ADAT1, CDKL3, SETD9,
ZFP91, ZNF829, NBR1, ZNF569, AKR1E2, TLK2, FANCM, CCSER2, KPNB1, DDX6, ERGIC2, RNGTT, C8orf88, CATSPER2P1, WDR41, ZNF322, ZNF407, MED1, ARMC2, MYO9A, CWC27, RAD51C, UBE2N, ZNF570, MED21,
BRAP, USP32, SACS, S1PR2, ROR1, METAP1, THUMPD3, MTPN, ATP6V1E2, UBR7, USP37, NOMO2, C4orf36, KIF2A, HYLS1, H2AP, C8orf48, TRIP12, ZNF555, FSIP1, DESI2, CFAP97, PP2D1, CDKN3, NT5C2

Kinase: CDKL5 (cyclin dependent kinase like 5)
